Transcription factor: MXD3 (MAX dimerization protein 3)
Species: Homo sapiens
Database: ChEA3 tissue library, pancreas
Content: genes co-expressed with the factor in samples of this tissue

Co-expressed genes (300):
RP4-583P15.15, RAD9A, TEN1-CDK3, CARD19, PRICKLE4, INAFM1, TRIM7, RMND5B, PTCD1, RP11-468E2.4, PROSER3, PNKP, FUZ, PHKG2, VPS28, NSUN5P2, IRF3, NT5C, BRICD5, METTL26, ARFRP1, COPS7B, CHKB-CPT1B, PAXX, TSLIG3C,
MTG2, AP4M1, UCKL1, MACROD1, NPRL3, SMG9, MIIP, COQ4, QTGAL, GTPBP3, COX19, GLI4, RRP1, C19orf44, MVB12A, P2RY11, MZT2A, DHRS1, CENPT, TMEM86B, SCRN2, ASL, TRABD, APBA3, CCDC142,
KMT5C, ALDH16A1, HAGHL, STAG3L2, NEK8, MUTYH, UBXN11, ZFYVE21, NDUFV1, DDX51, ATG4B, INTS11, NELFA, GATD1, PGLS, LIME1, PHYKPL, CCHCR1, STK25, GSDMD, C1orf159, SHARPIN, PIDD1, XRCC3, ENDOV,
DLEC1, TRPT1, SLC75A1, C1orf35, CENATAC, TCIRG1, FASTK, TONSL, MSH5, DENND6B, PPP1R16A, RPSAP36, SIRT6, AC027612.6, C19orf25, RTEL1, PRMT7, SPOUT1, UBALD1, LCAT, SLX1A, THOC6, KRI1, RHBDF2, IDH3G,
STX10, KLHDC4, MRI1, PCED1A, SPATA33, MAMDC4, NUBP2, LRRC14, CAPN10, ARRDC1, TRMT61A, DHX34, RPS6KB2, ANKRD54, TNFRSF25, JOSD2, FAHD2A, ZNF707, ADCK5, RCCD1, UNKL, ARFGAP1, ANKRD13D, TEDC1, STAG3L3,
TRMT2A, MTA1, ESS2, ANKS3, RBCK1, ANAPC2, DPH7, HDAC10, FBXL6, TMEM134, ZFTRAF1, FBXL8, RTEL1-TNFRSF6B, NFATC2IP, POLR2H, OXLD1, SPACA6, FCHSD1, DUSP28, STX4, RRP7BP, PDLIM7, MCRIP2, TAFAZZIN, LY6G5B,
PIF1, ZNF169, OGFR, FHOD1, CCDC57, DCAF15, RP11-252A24.2, SAP25, RHOT2, NFKBID, SLC26A6, WDR90, PRKD2, EXD3, NOL12, SPDYE3, D2HGDH, BRAT1, CIAO3, TCEA2, EML3, SIM2, ZNF444, SLC12A9, ZGPAT,
TMEM44, SPATA20, DNPEP, TKFC, DTX2, SETD4, TOP6BL, AMDHD2, ZNF276, CEP131, WASH6P, PSMG4, ATAD3B, INF2, GRK2, MLKL, ZFYVE19, RABEP2, RRN3P3, SIRT7, ANKMY1, TRPV1, DNASE1, NOC4L, CCDC61,
EMC3-AS1, ABHD11, POLD4, ZNF500, REX1BD, PUS1, ARHGAP33, MYL5, ARHGEF1, POLR2J4, KMT2B, TBC1D17, BRF1, TMCO6, POLM, RAB40B, ACTMAP, ALKBH6, ZDHHC24, KAT2A, CLASRP, DRD4, TXNRD2, TSPO, RNF126,
RDH13, DENND3, SYTL1, FAM156B, NAPRT, DHODH, AGAP4, OGG1, SLC8B1, NPEPL1, ACBD4, RHPN1, AC093838.4, EME2, CDK10, TRAF2, PIGZ, E4F1, HSF1, TREX2, FAM3A, WASHC1, CDK5RAP3, ZNF526, TMEM191C,
TMEM143, FBXL18, SIGIRR, STING1, PLA2G4B, WBP1, AFG3L1P, WDR83, SH2B1, CLCN2, GNB1L, TRADD, TRIM11, SELENOO, LAT, TMUB2, AGER, ENGASE, TNFRSF4, ABCD4, HSD17B1, DNAJC4, CMTM7, TSEN54, POLL,
MZF1, TMEM120B, DBF4B, CLN3, SAMD10, CTC-479C5.12, ZNF579, PNKD, C2orf68, TELO2, RNASET2, DECR2, RGS12, ZMIZ2, TMEM234, METTL17, RABGGTA, ZNF341, SLC2A4RG, SPDYE10, RNF207, PHKG1, TRMT1, ELMOD3, MIER2
